Cell type: CD4 T follicular helper cell, Bone marrow
Species: Mus musculus
Database: CellMarker 2.0
Papers: Single-cell lineage mapping of a diverse virus-specific naive CD35 T cell repertoire. The Journal of experimental medicine 2020 (PMID 33201171)
Tissue: Bone marrow
Condition: normal

Marker genes (9):
- Ascl2 (achaete-scute family bHLH transcription factor 2): experiment (PMID 33201171)
- Bcl6 (B cell leukemia/lymphoma 6): experiment (PMID 33201171)
- Cxcr5 (C-X-C motif chemokine receptor 5): experiment (PMID 33201171)
- Icos (inducible T cell co-stimulator): experiment (PMID 33201171)
- Il21 (interleukin 21): experiment (PMID 33201171)
- Il4 (interleukin 4): experiment (PMID 33201171)
- Pdcd1 (programmed cell death 1): experiment (PMID 33201171)
- Sh2d1a (SH2 domain containing 1A): experiment (PMID 33201171)
- Tox2 (TOX high mobility group box family member 2): experiment (PMID 33201171)
